Oryza sativa Japonica Group: curated Gene Ontology annotations (part 1 of 13)
Source: UniProt-GOA
Evidence codes: EXP inferred from experiment; IC inferred by curator; IDA direct assay; IEP expression pattern; IGC genomic context; IGI genetic interaction; IMP mutant phenotype; IPI physical interaction; ISO sequence orthology; ISS sequence or structural similarity; NAS non-traceable author statement; RCA reviewed computational analysis; TAS traceable author statement

2-oxoglutarate metabolic process (biological process, GO:0006103)
- LOC_Os01g55540 (Aspartate aminotransferase, cytoplasmic): involved in, ISS

5-carbamoylmethyl uridine residue modification (biological process, GO:0080178)
- KTI12 (Protein KTI12 homolog): involved in, ISS

DNA damage response (biological process, GO:0006974)
- NBS1 (Nibrin homolog): involved in, ISS

DNA methylation-dependent constitutive heterochromatin formation (biological process, GO:0006346)
- MET1A (DNA (cytosine-5)-methyltransferase 1A): involved in, IMP PMID:14513380

DNA repair (biological process, GO:0006281)
- KU70 (ATP-dependent DNA helicase 2 subunit KU70): involved in, IMP PMID:19923234
- RPA1A (Replication protein A 70 kDa DNA-binding subunit A): involved in, IMP PMID:19812186
- PHR (Deoxyribodipyrimidine photo-lyase): involved in, IDA PMID:12764611; involved in, IDA PMID:17397507

DNA repair-dependent chromatin remodeling (biological process, GO:0140861)
- LOC_Os02g56130 (DNA sliding clamp PCNA): involved in, ISS

DNA replication initiation (biological process, GO:0006270)
- LOC_Os01g64820 (DNA polymerase alpha catalytic subunit): involved in, IEP PMID:9491803; involved in, IDA PMID:9491803

DNA-templated transcription (biological process, GO:0006351)
- MADS22 (MADS-box transcription factor 22): involved in, RCA PMID:15682279
- WOX11 (WUSCHEL-related homeobox 11): involved in, IDA PMID:26307379

G protein-coupled receptor signaling pathway (biological process, GO:0007186)
- DEP1 (Guanine nucleotide-binding protein subunit gamma 4): involved in, TAS PMID:29487318
- RGB1 (Guanine nucleotide-binding protein subunit beta): involved in, IEP PMID:8665097; involved in, ISS PMID:8665097

Group II intron splicing (biological process, GO:0000373)
- CFM3 (CRM-domain containing factor CFM3, chloroplastic/mitochondrial): involved in, IMP PMID:18799595
- LOC_Os03g61220 (DEAD-box ATP-dependent RNA helicase 3, chloroplastic): involved in, ISS
- OTP51 (Pentatricopeptide repeat-containing protein OTP51, chloroplastic): involved in, IMP PMID:22353560

L-glutamate biosynthetic process (biological process, GO:0097054)
- LOC_Os01g48960 (Glutamate synthase 1 [NADH], chloroplastic): involved in, IMP PMID:20213442

L-phenylalanine biosynthetic process (biological process, GO:0009094)
- Os07g0694600 (Arogenate dehydratase): involved in, IMP PMID:18487352

L-proline biosynthetic process (biological process, GO:0055129)
- P5CS2 (Delta-1-pyrroline-5-carboxylate synthase 2): involved in, IMP
- P5CS1 (Delta-1-pyrroline-5-carboxylate synthase 1): involved in, IMP

L-serine metabolic process (biological process, GO:0006563)
- SERR (Serine racemase): involved in, IDA PMID:19249065

L-tryptophan biosynthetic process (biological process, GO:0000162)
- ASB1 (Anthranilate synthase beta subunit 1, chloroplastic): involved in, IDA PMID:15159631
- ASB2 (Anthranilate synthase beta subunit 2, chloroplastic): involved in, IDA PMID:15159631
- ASA2 (Anthranilate synthase alpha subunit 2, chloroplastic): involved in, IDA PMID:15159631
- ASA1 (Anthranilate synthase alpha subunit 1, chloroplastic): involved in, IMP PMID:11500548

Mo-molybdopterin cofactor biosynthetic process (biological process, GO:0006777)
- MOCS2 (Molybdopterin synthase catalytic subunit): involved in, ISS
- LOC_Os02g35200 (Molybdopterin synthase sulfur carrier subunit): involved in, ISS

N-acetylglucosamine biosynthetic process (biological process, GO:0006045)
- GNA1 (Glucosamine 6-phosphate N-acetyltransferase 1): involved in, IDA PMID:15849305

N-acylethanolamine metabolic process (biological process, GO:0070291)
- FAAH (Fatty acid amide hydrolase): involved in, IDA PMID:16624618

PSII associated light-harvesting complex II catabolic process (biological process, GO:0010304)
- NYC1 (Probable chlorophyll(ide) b reductase NYC1, chloroplastic): involved in, IMP PMID:17416733

RNA polymerase I preinitiation complex assembly (biological process, GO:0001188)
- Os05g0352700 (TATA box-binding protein-associated factor RNA polymerase I subunit B): involved in, ISS

SCF complex assembly (biological process, GO:0010265)
- GID2 (F-box protein GID2): involved in, IDA PMID:14756772

SCF-dependent proteasomal ubiquitin-dependent protein catabolic process (biological process, GO:0031146)
- GID2: involved in, IDA PMID:14756772
- D3 (F-box/LRR-repeat MAX2 homolog): involved in, IDA PMID:24616269

UDP-glucose transmembrane transport (biological process, GO:0015786)
- STAR1 (Protein STAR1): involved in, IDA PMID:19244140
- STAR2 (UPF0014 membrane protein STAR2): involved in, IDA PMID:19244140

UV protection (biological process, GO:0009650)
- PHR: involved in, IDA PMID:17397507

[2Fe-2S] cluster assembly (biological process, GO:0044571)
- ISU1 (Iron-sulfur cluster assembly protein 1): involved in, IDA PMID:19396402

[4Fe-4S] cluster assembly (biological process, GO:0044572)
- ISU1: involved in, IDA PMID:19396402

abaxial cell fate specification (biological process, GO:0010158)
- RL9 (Probable transcription factor RL9): involved in, IMP PMID:18594992

abscisic acid biosynthetic process (biological process, GO:0009688)
- ZEP (Zeaxanthin epoxidase, chloroplastic): involved in, IMP PMID:11244106
- MHZ4 (Protein MAO HUZI 4, chloroplastic): involved in, IMP PMID:25330236

abscisic acid-activated signaling pathway (biological process, GO:0009738)
- ABI5 (bZIP transcription factor ABI5 homolog): involved in, IDA PMID:17604002; involved in, IDA PMID:22071266
- PYL5 (Abscisic acid receptor PYL5): involved in, IDA PMID:22071266; involved in, IMP PMID:24474809; involved in, IDA PMID:24743650
- SAPK10 (Serine/threonine-protein kinase SAPK10): involved in, IDA PMID:26491145; involved in, IMP PMID:28827170
- REM4.1 (Remorin 4.1): involved in, IDA PMID:27424498
- TRAB1 (bZIP transcription factor TRAB1): involved in, IDA PMID:10611387
- WRKY5 (Transcription factor WRKY5): involved in, IMP PMID:31505875
- PYL9 (Abscisic acid receptor PYL9): involved in, IMP PMID:26362328; involved in, IDA PMID:24743650
- SAPK8 (Serine/threonine-protein kinase SAPK8): involved in, IDA PMID:26491145
- PYL10 (Abscisic acid receptor PYL10): involved in, IDA PMID:26491145; involved in, IDA PMID:24743650
- BZIP23 (bZIP transcription factor 23): involved in, IDA PMID:27424498
- PYL3 (Abscisic acid receptor PYL3): involved in, IDA PMID:28827170; involved in, IMP PMID:26362328; involved in, IDA PMID:24743650
- SAPK2 (Serine/threonine-protein kinase SAPK2): involved in, IMP PMID:22071266
- PP2C50 (Protein phosphatase 2C 50): involved in, IMP PMID:28827170
- PP2C30 (Probable protein phosphatase 2C 30): involved in, IMP PMID:22071266

abscisic acid-activated signaling pathway involved in stomatal movement (biological process, GO:1901527)
- WRKY5: involved in, IMP PMID:34718775

actin filament capping (biological process, GO:0051693)
- VLN4 (Villin-4): involved in, ISS
- VLN2 (Villin-2): involved in, IDA PMID:26486445
- VLN5 (Villin-5): involved in, ISS
- VLN1 (Villin-1): involved in, ISS
- VLN3 (Villin-3): involved in, IDA PMID:20807878; involved in, ISS

actin filament organization (biological process, GO:0007015)
- VLN4: involved in, ISS
- VLN2: involved in, IDA PMID:26486445
- VLN5: involved in, ISS
- VLN1: involved in, ISS
- VLN3: involved in, IDA PMID:20807878; involved in, ISS

actin filament severing (biological process, GO:0051014)
- VLN4: involved in, ISS
- VLN2: involved in, IDA PMID:26486445
- VLN5: involved in, ISS
- VLN1: NOT involved in, IDA PMID:20807878
- VLN3: involved in, IDA PMID:20807878; involved in, ISS

adventitious root development (biological process, GO:0048830)
- RR1 (Two-component response regulator ORR1): involved in, IMP PMID:21481033
- PIN1A (Auxin efflux carrier component 1a): involved in, IMP PMID:16085936
- CRL1 (LOB domain-containing protein CRL1): involved in, IMP PMID:15829602; involved in, IMP PMID:15960615
- CRL5 (AP2-like ethylene-responsive transcription factor CRL5): involved in, IMP PMID:21481033

aldehyde biosynthetic process (biological process, GO:0046184)
- GL1-2 (Very-long-chain aldehyde decarbonylase GL1-2): involved in, IMP PMID:19322663

alkane biosynthetic process (biological process, GO:0043447)
- GL1-2: involved in, IMP PMID:19322663

allantoin catabolic process (biological process, GO:0000256)
- UAH (Ureidoglycolate hydrolase): involved in, TAS PMID:23940254
- UGLYAH (Probable (S)-ureidoglycine aminohydrolase): involved in, TAS PMID:23940254
- AAH (Probable allantoate deiminase): involved in, TAS PMID:23940254

aluminum cation transport (biological process, GO:0015690)
- NRAT1 (Metal transporter NRAT1): involved in, IMP PMID:20937890

aluminum ion transmembrane transport (biological process, GO:1902602)
- ABCB25 (ABC transporter B family member 25): involved in, IDA PMID:22035218

amino sugar metabolic process (biological process, GO:0006040)
- Cht12 (Chitinase 12): involved in, IEP PMID:2034221; involved in, IDA PMID:2034221
- Cht3 (Chitinase 3): involved in, ISS PMID:1893114

ammonia assimilation cycle (biological process, GO:0019676)
- LOC_Os01g48960: involved in, IMP PMID:20213442

ammonium transmembrane transport (biological process, GO:0072488)
- AMT2-1 (Ammonium transporter 2 member 1): involved in, IGI PMID:12610225

amylopectin biosynthetic process (biological process, GO:0010021)
- SS1 (Soluble starch synthase 1, chloroplastic/amyloplastic): involved in, IMP PMID:21417378
- ISA2 (Isoamylase 2, chloroplastic): involved in, IDA PMID:16953433
- SSIIIA (Soluble starch synthase 3a, chloroplastic/amyloplastic): involved in, IMP PMID:17586688; involved in, IMP PMID:21417378
- ISA1 (Isoamylase 1, chloroplastic): involved in, IMP PMID:15618430

amyloplast organization (biological process, GO:0009660)
- SSG4 (Protein SUBSTANDARD STARCH GRAIN 4, chloroplastic): involved in, IMP PMID:24335509
- ISA3 (Isoamylase 3, chloroplastic): involved in, IMP PMID:21551159

anther dehiscence (biological process, GO:0009901)
- YUCCA4 (Indole-3-pyruvate monooxygenase YUCCA4): involved in, IMP PMID:29915329
- OSH1 (Homeobox protein knotted-1-like 6): involved in, IMP PMID:29915329
- AID1 (ANTHER INDEHISCENCE1): involved in, IMP PMID:15247409
- FTIP7 (FT-interacting protein 7): involved in, IMP PMID:29915329

anther development (biological process, GO:0048653)
- GL1-5 (Very-long-chain aldehyde decarbonylase GL1-5): involved in, IMP PMID:17138699
- TDR (Transcription factor TDR): involved in, IMP PMID:16439656
- NAC010 (NAC domain-containing protein 10): involved in, IMP PMID:22278768
- GAMYB (Transcription factor GAMYB): involved in, IMP PMID:19454733
- CYP703A3 (Cytochrome P450 703A2): involved in, IMP PMID:24798002
- AIP2 (DEAD-box ATP-dependent RNA helicase 15): involved in, IMP PMID:21467577
- AIP1 (DEAD-box ATP-dependent RNA helicase 56): involved in, IMP PMID:21467577

anther morphogenesis (biological process, GO:0048654)
- TDR: involved in, IMP PMID:16439656

anther wall tapetum cell differentiation (biological process, GO:0048657)
- TDR: involved in, IMP PMID:16439656

anther wall tapetum cell fate specification (biological process, GO:0010234)
- TDL1A (TPD1 protein homolog 1A): involved in, IMP PMID:22913653

anther wall tapetum development (biological process, GO:0048658)
- GL1-5: involved in, IMP PMID:17138699
- DTM1 (Signal peptidase complex-like protein DTM1): involved in, IMP PMID:22111585
- MYB80 (Transcription factor MYB80): involved in, IMP PMID:22086333
- EAT1 (Transcription factor EAT1): involved in, IMP PMID:23385589
- UDT1 (Transcription factor UDT1): involved in, IMP PMID:16141453
- MSP1 (Leucine-rich repeat receptor protein kinase MSP1): involved in, IMP PMID:12897248

anthocyanin-containing compound biosynthetic process (biological process, GO:0009718)
- UGT88C3 (Malvidin galactosylase UGT88C3): involved in, IDA PMID:38475543

arbuscular mycorrhizal association (biological process, GO:0036377)
- D14L (Probable esterase D14L): involved in, IMP PMID:26680197
- CYCLOPS (Protein CYCLOPS): involved in, IMP PMID:18761634

aromatic amino acid biosynthetic process (biological process, GO:0009073)
- SK2 (Shikimate kinase 2, chloroplastic): involved in, IDA PMID:15891897
- SK1 (Shikimate kinase 1, chloroplastic): involved in, IDA PMID:15891897
- SK3 (Shikimate kinase 3, chloroplastic): involved in, IDA PMID:15891897

ascorbate glutathione cycle (biological process, GO:0033355)
- DHAR1 (Probable glutathione S-transferase DHAR1, cytosolic): involved in, IDA PMID:19011360

aspartate metabolic process (biological process, GO:0006531)
- LOC_Os01g55540: involved in, ISS; involved in, ISS PMID:9039500

attachment of mitotic spindle microtubules to kinetochore (biological process, GO:0051315)
- LOC_Os07g30110 (SKA complex subunit 1 homolog): involved in, ISS

auxin biosynthetic process (biological process, GO:0009851)
- TAR2 (Tryptophan aminotransferase-related protein 2): involved in, IMP PMID:24654985
- YUCCA8 (Indole-3-pyruvate monooxygenase YUCCA8): involved in, IMP PMID:18293011; involved in, IMP PMID:28829777; involved in, IMP PMID:29740464
- YUCCA4: involved in, IMP PMID:29915329
- YUCCA1 (Indole-3-pyruvate monooxygenase YUCCA1): involved in, IDA PMID:17220367
- GH3.8 (Indole-3-acetic acid-amido synthetase GH3.8): involved in, IDA PMID:18192436

auxin catabolic process (biological process, GO:0009852)
- DAO (2-oxoglutarate-dependent dioxygenase DAO): involved in, IMP PMID:24094741

auxin export across the plasma membrane (biological process, GO:0010315)
- PIN1B (Probable auxin efflux carrier component 1b): involved in, ISS
- PIN3A (Auxin efflux carrier component 3a): involved in, ISS
- PIN9 (Probable auxin efflux carrier component 9): involved in, ISS
- PIN2 (Auxin efflux carrier component 2): involved in, ISS
- PIN3B (Probable auxin efflux carrier component 3b): involved in, ISS
- PIN1A: involved in, ISS
- PIN5B (Probable auxin efflux carrier component 5b): involved in, ISS
- PIN8 (Probable auxin efflux carrier component 8): involved in, ISS
- PIN1C (Probable auxin efflux carrier component 1c): involved in, ISS
- PIN5C (Probable auxin efflux carrier component 5c): involved in, ISS
- PIN5A (Probable auxin efflux carrier component 5a): involved in, ISS
- PIN1D (Probable auxin efflux carrier component 1d): involved in, ISS

auxin metabolic process (biological process, GO:0009850)
- CKI1 (Casein kinase 1): involved in, IMP PMID:14535884

auxin polar transport (biological process, GO:0009926)
- PIN3A: involved in, IMP PMID:22882529
- PIN2: involved in, IMP PMID:21777365
- LOC_Os09g07294 (Auxin transport protein BIG): involved in, ISS

auxin transport (biological process, GO:0060918)
- SWEET5 (Bidirectional sugar transporter SWEET5): involved in, IMP PMID:24709840
- LOC_Os10g25810 (Protein BIG GRAIN 1-like): involved in, ISS
- BG1 (Protein BIG GRAIN 1): involved in, IMP PMID:26283354

auxin-activated signaling pathway (biological process, GO:0009734)
- LOC_Os05g05800 (Transport inhibitor response 1-like protein Os05g0150500): involved in, ISS
- LOC_Os11g31620 (Transport inhibitor response 1-like protein Os11g0515500): involved in, ISS
- AOC (Allene oxide cyclase, chloroplastic): involved in, IMP PMID:14605232
- PIN1A: involved in, IMP PMID:16085936
- LOC_Os04g32460 (Transport inhibitor response 1-like protein Os04g0395600): involved in, ISS
- Os01g0155100 (Os01g0155100 protein): involved in, IC PMID:16707243

axillary shoot meristem initiation (biological process, GO:0090506)
- WOX1 (WUSCHEL-related homeobox 1): involved in, IMP PMID:25697101; involved in, IMP PMID:25841039; involved in, IMP PMID:27194802

base-excision repair, AP site formation via deaminated base removal (biological process, GO:0097510)
- POLL (DNA polymerase lambda): involved in, IDA PMID:15206945

brassinosteroid biosynthetic process (biological process, GO:0016132)
- CYP90B2 (Steroid (22S)-hydroxylase): involved in, IMP PMID:16369540
- CYP90A3 (Cytochrome P450 90A3): involved in, IDA
- CYP90A4 (Cytochrome P450 90A4): involved in, IDA
- CYP724B1 (Cytochrome P450 724B1): involved in, IMP PMID:15705958
- RLI1 (Myb family transcription factor RLI1): acts upstream of or within positive effect, IDA PMID:35640569; acts upstream of or within, IMP PMID:35640569

brassinosteroid homeostasis (biological process, GO:0010268)
- CYP734A2 (Cytochrome P450 734A2): involved in, IDA PMID:21418356
- CYP734A6 (Cytochrome P450 734A6): involved in, IDA PMID:21418356
- CYP85A1 (Cytochrome P450 85A1): involved in, IMP PMID:12445121
- CYP734A4 (Cytochrome P450 734A4): involved in, IDA PMID:21418356

brassinosteroid mediated signaling pathway (biological process, GO:0009742)
- BRI1 (Brassinosteroid LRR receptor kinase BRI1): involved in, IMP PMID:11006334
- MADS47 (MADS-box transcription factor 47): involved in, IMP PMID:16827922
- GPA1 (Guanine nucleotide-binding protein alpha-1 subunit): involved in, IMP PMID:19036785
- SERK2 (LRR receptor kinase SERK2): involved in, IMP PMID:24482436
- BAK1 (LRR receptor kinase BAK1): involved in, IMP PMID:27424498
- RLI1: acts upstream of or within, IDA PMID:35640569; acts upstream of or within, IMP PMID:35640569

brassinosteroid metabolic process (biological process, GO:0016131)
- CYP734A2: involved in, IDA PMID:21418356
- CYP734A6: involved in, IDA PMID:21418356
- CYP734A4: involved in, IDA PMID:21418356

bud dilation (biological process, GO:0061137)
- D3: involved in, IMP PMID:15659436

cadmium ion transport (biological process, GO:0015691)
- ABCG43 (ABC transporter G family member 43): involved in, IMP PMID:35640876
- IRT1 (Fe(2+) transport protein 1): involved in, IMP PMID:19183299

carbohydrate storage (biological process, GO:0052576)
- CIN2 (Beta-fructofuranosidase, insoluble isoenzyme 2): involved in, IMP PMID:18820698

carotene biosynthetic process (biological process, GO:0016120)
- PDS (15-cis-phytoene desaturase, chloroplastic/chromoplastic): involved in, ISS

carotene catabolic process (biological process, GO:0016121)
- CCD8B (Carotenoid cleavage dioxygenase 8 homolog B, chloroplastic): involved in, IDA PMID:18637791
- CCD7 (Carotenoid cleavage dioxygenase 7, chloroplastic): involved in, IDA PMID:22422982

carotene metabolic process (biological process, GO:0016119)
- Os03g0125100 (beta-carotene 3-hydroxylase): involved in, IMP PMID:20852032

carotenoid biosynthetic process (biological process, GO:0016117)
- PSY1 (Phytoene synthase 1, chloroplastic): involved in, IDA PMID:15793573
- PSY3 (Phytoene synthase 3, chloroplastic): involved in, IDA PMID:18326788
- PSY2 (Phytoene synthase 2, chloroplastic): involved in, IDA PMID:15247400

carpel development (biological process, GO:0048440)
- MADS58 (MADS-box transcription factor 58): involved in, TAS PMID:19820190
- DL (Protein DROOPING LEAF): involved in, IEP PMID:14729915; involved in, IMP PMID:14729915

cell cycle DNA replication (biological process, GO:0044786)
- MCM2 (DNA replication licensing factor MCM2): involved in, IDA PMID:18755073

cell differentiation (biological process, GO:0030154)
- MADS22: involved in, IMP PMID:15682279
- APO1 (Protein ABERRANT PANICLE ORGANIZATION 1): involved in, IMP PMID:21119645; involved in, IMP PMID:15950602; involved in, IMP PMID:17666027

cell division (biological process, GO:0051301)
- EL5.1 (E3 ubiquitin-protein ligase EL5): involved in, IMP PMID:17559513

cell population proliferation (biological process, GO:0008283)
- GRF4 (Growth-regulating factor 4): involved in, IMP PMID:26187814

cell redox homeostasis (biological process, GO:0045454)
- CATC (Catalase isozyme C): involved in, IMP PMID:22106097

cellular defense response (biological process, GO:0006968)
- LOC_Os03g01830 (DEAD-box ATP-dependent RNA helicase 50): involved in, IDA PMID:18441339

cellular detoxification (biological process, GO:1990748)
- CDT4 (Protein CADMIUM TOLERANCE 4): involved in, ISS
- CDT2 (Protein CADMIUM TOLERANCE 2): involved in, ISS
- CDT1 (Protein CADMIUM TOLERANCE 1): involved in, ISS
- CDT5 (Protein CADMIUM TOLERANCE 5): involved in, ISS
- CDT3 (Protein CADMIUM TOLERANCE 3): involved in, IDA PMID:23888867

cellular detoxification of cadmium ion (biological process, GO:0098849)
- CAL1 (Defensin-like protein CAL1): involved in, IMP PMID:29440679

cellular oxidant detoxification (biological process, GO:0098869)
- MDAR3 (Monodehydroascorbate reductase 3, cytosolic): involved in, IDA PMID:24376554
- DHAR1: involved in, IDA PMID:19011360

cellular response to anoxia (biological process, GO:0071454)
- BADH2 (Betaine aldehyde dehydrogenase 2): involved in, IDA PMID:19850038
- BADH1 (Betaine aldehyde dehydrogenase 1): involved in, IDA PMID:19850038

cellular response to auxin stimulus (biological process, GO:0071365)
- ARGOS (Protein AUXIN-REGULATED GENE INVOLVED IN ORGAN SIZE): involved in, IEP PMID:19161943

cellular response to cold (biological process, GO:0070417)
- SPX6 (SPX domain-containing protein 6): involved in, IEP PMID:19508276
- SPX5 (SPX domain-containing protein 5): involved in, IEP PMID:19508276
- SPX2 (SPX domain-containing protein 2): involved in, IEP PMID:19508276
- COLD1 (GPCR-type G protein COLD1): involved in, IMP PMID:25728666
- SPX1 (SPX domain-containing protein 1): involved in, IEP PMID:19508276
- SPX3 (SPX domain-containing protein 3): involved in, IEP PMID:19508276
- SPX4 (SPX domain-containing protein 4): involved in, IEP PMID:19508276

cellular response to cytokinin stimulus (biological process, GO:0071368)
- ARGOS: involved in, IEP PMID:19161943

cellular response to ethylene stimulus (biological process, GO:0071369)
- LOC_Os03g01830: involved in, IEP PMID:18441339

cellular response to heat (biological process, GO:0034605)
- CLPD1 (Chaperone protein ClpD1, chloroplastic): involved in, IMP PMID:20141629
- CLPB1 (Chaperone protein ClpB1): involved in, IGI PMID:12650620

cellular response to hypoxia (biological process, GO:0071456)
- RCN1 (ABC transporter G family member 5): involved in, IEP PMID:25041515

cellular response to ionizing radiation (biological process, GO:0071479)
- NBS1: involved in, ISS

cellular response to jasmonic acid stimulus (biological process, GO:0071395)
- LOC_Os03g01830: involved in, IEP PMID:18441339
- CYP99A3 (9-beta-pimara-7,15-diene oxidase): involved in, IEP PMID:21175892

cellular response to light stimulus (biological process, GO:0071482)
- LIR1 (Light-regulated protein, chloroplastic): involved in, IEP PMID:26941088

cellular response to nitrogen starvation (biological process, GO:0006995)
- GDH3 (Glutamate dehydrogenase 3, mitochondrial): involved in, IEP PMID:19430792
- GDH1 (Glutamate dehydrogenase 1, mitochondrial): involved in, IEP PMID:19430792
- GDH2 (Glutamate dehydrogenase 2, mitochondrial): involved in, IEP PMID:19430792

cellular response to osmotic stress (biological process, GO:0071470)
- RCN1: involved in, IEP PMID:24908511

cellular response to phosphate starvation (biological process, GO:0016036)
- ILI4 (Transcription factor ILI4): involved in, IEP PMID:29610209
- RLI1: involved in, IEP PMID:29610209; involved in, IMP PMID:35640569
- SPX5: involved in, IEP PMID:19566645
- BC1 (Transcription factor BC1): involved in, IEP PMID:29610209
- SPX2: involved in, IEP PMID:19566645
- SPX1: involved in, IEP PMID:19000161; involved in, IEP PMID:19566645
- PHR2 (Protein PHOSPHATE STARVATION RESPONSE 2): involved in, IMP PMID:35640569

cellular response to potassium ion starvation (biological process, GO:0051365)
- NSHB2 (Anaerobic nitrite reductase NSHB2): acts upstream of or within positive effect, ISS

cellular response to salicylic acid stimulus (biological process, GO:0071446)
- LOC_Os03g01830: involved in, IEP PMID:18441339

cellular response to salt stress (biological process, GO:0071472)
- RCN1: involved in, IEP PMID:24908511

cellular response to virus (biological process, GO:0098586)
- RING454 (Ring-type E3 ubiquitin ligase 454): involved in, IEP PMID:40074903
- JAMYB (Transcription factor JAMYB): involved in, IEP PMID:32504578
- AGO18 (Protein argonaute 18): involved in, IEP PMID:32504578
- RING455 (Ring-type E3 ubiquitin ligase 455): NOT involved in, IEP PMID:40074903

cellular response to zinc ion starvation (biological process, GO:0034224)
- DMAS1 (Deoxymugineic acid synthase 1): involved in, IEP PMID:18224446

cellulose biosynthetic process (biological process, GO:0030244)
- CESA4 (Cellulose synthase A catalytic subunit 4 [UDP-forming]): involved in, IMP PMID:12970476
- CESA7 (Cellulose synthase A catalytic subunit 7 [UDP-forming]): involved in, IMP PMID:12970476
- CESA9 (Cellulose synthase A catalytic subunit 9 [UDP-forming]): involved in, IMP PMID:12970476

cellulose microfibril organization (biological process, GO:0010215)
- KIN4A (Kinesin-like protein KIN-4A): involved in, IMP PMID:20444225

ceramide metabolic process (biological process, GO:0006672)
- CERK (Ceramide kinase): involved in, IDA PMID:21483860

chiasma assembly (biological process, GO:0051026)
- MSH5 (DNA mismatch repair protein MSH5): involved in, IMP PMID:23220939

chloride ion homeostasis (biological process, GO:0055064)
- CCC1 (Cation-chloride cotransporter 1): involved in, IMP PMID:21369877

chloride transport (biological process, GO:0006821)
- CCC1: involved in, IMP PMID:21369877

chlorophyll catabolic process (biological process, GO:0015996)
- NYC1: involved in, IMP PMID:17416733

chloroplast organization (biological process, GO:0009658)
- LOC_Os03g61220: involved in, ISS
- OBGC1 (Probable GTP-binding protein OBGC1, chloroplastic): involved in, IMP PMID:22380942
- WSS1 (Receptor protein kinase WSS1): involved in, IMP PMID:35693165
- CEST (Protein CHLOROPLAST ENHANCING STRESS TOLERANCE, chloroplastic): involved in, IMP PMID:20876334
- CGA1 (Protein CYTOKININ-RESPONSIVE GATA TRANSCRIPTION FACTOR 1): involved in, IMP PMID:23548780

chloroplast proton-transporting ATP synthase complex assembly (biological process, GO:0033614)
- YL1 (Protein YELLOW LEAF 1, choloroplastic): involved in, IMP PMID:27585744

chloroplast rRNA processing (biological process, GO:1901259)
- AL1 (RAP domain-containing protein, chloroplastic): involved in, IMP PMID:27208287

chromosomal 5-methylcytosine DNA demethylation, direct 5-methylcytosine excision pathway (biological process, GO:0141169)
- ROS1C (Protein ROS1C): involved in, IDA PMID:21896764

circadian rhythm (biological process, GO:0007623)
- AOC: involved in, IEP
- CATA (Catalase isozyme A): involved in, IEP PMID:21398647; involved in, IEP
- CATC: involved in, IEP PMID:21398647; NOT involved in, IEP
- LIR1: involved in, IEP PMID:26941088
- CATB (Catalase isozyme B): involved in, IEP

coenzyme A biosynthetic process (biological process, GO:0015937)
- HAL3 (Phosphopantothenoylcysteine decarboxylase): involved in, TAS PMID:19543273

coniferin metabolic process (biological process, GO:0033491)
- BGLU16 (Beta-glucosidase 16): involved in, IDA PMID:25219312
- BGLU18 (Beta-glucosidase 18): involved in, IDA PMID:25219312

copper ion transport (biological process, GO:0006825)
- SWEET11 (Bidirectional sugar transporter SWEET11): involved in, IMP PMID:20852017
- COPT2 (Copper transporter 2): involved in, IMP PMID:20852017
- COPT1 (Copper transporter 1): involved in, IMP PMID:20852017

cuticle development (biological process, GO:0042335)
- GL1-5: involved in, IMP PMID:17138699
- CFL1 (Protein CURLY FLAG LEAF 1): acts upstream of or within negative effect, IMP PMID:21954461

cutin biosynthetic process (biological process, GO:0010143)
- GL1-5: involved in, IDA PMID:17138699

cytokinin biosynthetic process (biological process, GO:0009691)
- LOG (Cytokinin riboside 5'-monophosphate phosphoribohydrolase LOG): involved in, IDA PMID:17287810

cytokinin-activated signaling pathway (biological process, GO:0009736)
- RR22 (Two-component response regulator ORR22): involved in, IDA PMID:22383541
- RR29 (Two-component response regulator ORR29): involved in, IDA PMID:22383541

defense response (biological process, GO:0006952)
- Pi-ta (Pi-ta protein): involved in, IMP PMID:11090207
- ACS1 (1-aminocyclopropane-1-carboxylate synthase 1): involved in, IDA PMID:17012402
- ACS2 (1-aminocyclopropane-1-carboxylate synthase 2): involved in, IMP PMID:23031077
- OPR1 (12-oxophytodienoate reductase 1): involved in, TAS PMID:14559225

defense response to bacterium (biological process, GO:0042742)
- RAR1 (Cysteine and histidine-rich domain-containing protein RAR1): involved in, IMP PMID:18257679; involved in, IMP PMID:18156216
- PIK-1 (Disease resistance protein Pik-1): involved in, IMP PMID:21118257
- TGA2.1 (Transcription factor TGA2.1): involved in, IMP PMID:16045470
- NPR3 (BTB/POZ domain and ankyrin repeat-containing protein NPR3): involved in, IMP PMID:20561248
- MPK5 (Mitogen-activated protein kinase 5): involved in, IMP PMID:12615946
- CIN2: involved in, IMP PMID:24118770
- SAPK7 (Serine/threonine-protein kinase SAPK7): involved in, IEP
- PIK-2 (Disease resistance protein Pik-2): involved in, IMP PMID:21118257
- SGT1 (Protein SGT1 homolog): involved in, IMP PMID:18257679
- RGA5 (Disease resistance protein RGA5): involved in, IDA PMID:23548743
- ABCG43: acts upstream of or within, IMP PMID:35640876
- LIS (S-(+)-linalool synthase, chloroplastic): involved in, IMP PMID:23889289
- SNL6 (Cinnamoyl-CoA reductase-like SNL6): involved in, IMP PMID:20862311
- CRK10 (Cysteine-rich receptor-like protein kinase 10): involved in, IMP PMID:27176732
- NPR1 (BTB/POZ domain and ankyrin repeat-containing protein NPR1): involved in, IMP PMID:17309686
- XB3 (E3 ubiquitin-protein ligase XB3): involved in, IMP PMID:17172358
- NRR (Protein NEGATIVE REGULATOR OF RESISTANCE): involved in, IMP PMID:16115061
- RGA4 (Disease resistance protein RGA4): involved in, IDA PMID:23548743
- CRK6 (Cysteine-rich receptor-like protein kinase 6): involved in, IMP PMID:27176732
